# sialylation

Organism: Gallus gallus
Source: Gene Ontology annotations
Aspect: biological process
Evidence codes: IBA biological aspect of ancestor; IEA electronic annotation; ISS sequence or structural similarity

The covalent attachment of sialic acid to a substrate molecule.

Genes annotated directly (6):
- ST6GAL2 (ST6 beta-galactoside alpha-2,6-sialyltransferase 2): involved in, IBA
- ST3GAL8 (ST3 beta-galactoside alpha-2,3-sialyltransferase 8): involved in, IBA
- ST3GAL4 (ST3 beta-galactoside alpha-2,3-sialyltransferase 4): involved in, IEA
- ST3GAL2 (ST3 beta-galactoside alpha-2,3-sialyltransferase 2): involved in, IBA; IEA
- ST6GAL1 (ST6 beta-galactoside alpha-2,6-sialyltransferase 1): involved in, IBA; IEA; ISS
- ST3GAL1 (ST3 beta-galactoside alpha-2,3-sialyltransferase 1): involved in, ISS; IBA; IEA

Further genes annotated to more specific terms (1):
ST6GALNAC2

Identifier: GO:0097503
Parent terms: is a macromolecule modification
Child terms with annotated genes: protein sialylation (1)
